# Sarcopterygii

Organism: Mus musculus
Source: miEAA, MirGeneDB node family precursor

microRNAs (1):
- mmu-mir-599
